Organism: Homo sapiens
Source: Alliance of Genome Resources disease annotations
Evidence codes: IAGP association of genotype and phenotype

Associated genes (2):
- PRF1 (perforin 1): implicated, IAGP PMID:11179007
- RAB27A (RAB27A, member RAS oncogene family): implicated, IAGP PMID:12531900

Further genes annotated to more specific terms (17):
- APOE (apolipoprotein E)
- CD163 (CD163 molecule)
- ELP1 (elongator acetyltransferase complex subunit 1)
- IL18 (interleukin 18)
- MLPH (melanophilin)
- MYO5A (myosin VA)
- MYO5B (myosin VB)
- MYO5C (myosin VC)
- NPC1 (NPC intracellular cholesterol transporter 1)
- NPC1L1 (NPC1 like intracellular cholesterol transporter 1)
- NPC2 (NPC intracellular cholesterol transporter 2)
- RC3H1 (ring finger and CCCH-type domains 1)
- SLC29A3 (solute carrier family 29 member 3)
- SMPD1 (sphingomyelin phosphodiesterase 1)
- STX11 (syntaxin 11)
- STXBP2 (syntaxin binding protein 2)
- UNC13D (unc-13 homolog D)

Disease: non-Langerhans-cell histiocytosis
A histiocytosis that is characterized by the accumulation of histiocytes that do not meet the phenotypic criteria for the diagnosis of Langerhans cells.
Identifier: DOID:4330
Synonyms: Xanthoma Disseminatum
Parent terms: is a histiocytosis
Child terms with annotated genes: hemophagocytic lymphohistiocytosis (13); Niemann-Pick disease (4); sea-blue histiocytosis (1); Sinus Histiocytosis (1)
